microRNA set: RP11-215P8.3
Species: Homo sapiens
Database: miEAA, NPInter mature

microRNAs (1):
- hsa-miR-106a-3p
